pronephros
Mus musculus, TISSUES (Jensen lab), knowledge channel; confidence from 1 to 5

1. The primordial kidney; a vestigial excretory structure or its rudiments developing in the embryo at four weeks, before the mesonephros. Although nonfunctional, its duct is later used by the mesonephros, which arises caudal to it. 2. The definitive excretory organ of primitive fishes.

Identifier: BTO:0001541
Parent terms: part of embryo
Aspect: BrendaTissueOBO

Genes annotated directly: confidence 4, UniProtKB-RC (9):
Prpf39 Dap3 Vdac1 Sin3b Nde1 Leprot Tcf25 Acot9 Sim2
